ZNF689 (zinc finger protein 689)
Homo sapiens, ChEA3, Enrichr query co-occurrence library

Content: the 300 genes that most often appear with the factor in gene lists submitted for enrichment analysis

Co-occurring genes (298):
BHLHE40, SRCAP, NCOA3, FOS, FEM1C, DCTPP1, PLK1, EGR1, POLR1B, TRIB1, PRXL2A, LRIG1, PPP1R15A, H2AX, FOSL2, AURKB, HOOK2, KEAP1, POLR1G, ZNF747, DNMT1, ERRFI1, DDR2, E2F3, ZNF768,
B3GNT2, HHAT, RMI2, SOX4, ZNF48, PFKFB3, CDC25A, CCDC86, ZNF764, PDPK1, NFIL3, NFKB1, ZNF688, SMAD7, LFNG, CEBPB, ZFP36L1, SLC1A5, GDF15, EPRS1, SEPHS2, PHGDH, TRAF3, CAVIN1, CCND1,
STIP1, PKN1, PRR14, SGK1, SPRED2, BLM, OSER1, MAP3K8, ITM2C, E2F2, ZNF785, NOTCH1, OIP5, MIEF1, KIF11, TNFAIP3, FBRS, CPEB4, SLC7A5, STMN3, ADO, CCL2, SOCS2, CITED2, GNPDA1,
LITAF, PTGER4, MIDN, CXCL8, STAT5A, SPRY4, IRF1, TUFT1, CREB5, ARHGEF2, VSIG2, TSKU, IMPDH2, LIF, FEN1, EFNA2, PLAGL2, KCNH4, RSL1D1, NOL6, SNN, LMNA, BACH2, SLC37A4, JUN,
S100A10, DCLRE1B, FIGNL1, FADS1, FOSL1, ICAM1, MYC, RPS19BP1, TBC1D10B, ORMDL3, INAVA, TNFRSF14, CD2BP2, KLF6, PDLIM7, PLAU, MEX3A, ZBTB40, PPRC1, TMEM109, FANCA, PHF19, SMAD3, DDIT4, ACTN1,
ADA, JDP2, TFAM, PRNP, SLC5A6, FASN, ADCY8, NSD1, RANGAP1, EHD1, STAT1, PPIF, NUSAP1, ID3, ADM, TMEM268, CDKN1B, DUSP16, ITGAL, ZFP91, PTPN1, ZCCHC24, STAT3, GC, IRS2,
TSPAN14, CLEC16A, SOCS1, TRIB3, SPHK2, PPAN, BCL9L, PRPF19, ZNF771, ARID3A, SPRED1, RSBN1, TTYH3, PITRM1, JADE2, CAMK2G, ITPKB, SLC44A2, LPXN, TNC, GOLT1A, SERPINB8, AURKA, DNPEP, SYT11,
GRWD1, CRTC3, CSTB, UHRF1, VEGFB, ASXL1, THBS1, ZMIZ1, LMNB1, MARS2, CDK6, MRPS12, CDC37, EGR2, CTDSP1, DDOST, PSMB8, CALM3, ZFP90, HIC2, GART, VPS37C, HHEX, SBK1, INO80,
PDGFB, ATXN2L, POFUT4, BRD2, LCOR, PXDN, MLF2, PRDM1, WSB1, VDR, PSMG1, HELZ2, KRI1, FOXO1, FDPS, DCTN5, LDLR, ETS1, EIF3G, HMBS, SLC38A1, PHTF1, DHRS3, DUSP12, ARID1A,
ARHGAP45, MRPS7, VCL, CIRBP, CDT1, RGS14, PDE4A, WDR18, DBN1, ATF4, RPS6KA2, HDAC7, CARD11, NCOA1, BRAT1, SNX27, KCTD15, NOL4L, CTDSP2, LPAR1, TNPO3, MED16, CYRIB, IFNGR2, EZR,
MICB, NEXN, UBE2D3, GNA12, IRF8, IL6ST, AGO2, RGS2, SNAPC4, FUBP1, TRIP6, PRKD2, TOMM40, CEBPG, S1PR2, TYK2, RAVER1, PHLDB1, NDST2, SEC14L3, FBH1, MRPL4, DPAGT1, GRK6, ZBTB2,
GADD45B, SLC39A8, SRRT, DDX6, NME6, ADAT2, SLC22A5, GTPBP4, GMEB2, RBM17, ASCC2, SYNGR1, BRWD1, IER3, SLC25A28, PRXL2B, SBNO2, HSPE1, PEDS1, ZNF512B, PPM1G, CXCL2, APOLD1
